GO term: mitochondrion (part 1 of 2)
Species: Bos taurus
Database: Gene Ontology annotations
Description: A semiautonomous, self replicating organelle that occurs in varying numbers, shapes, and sizes in the cytoplasm of virtually all eukaryotic cells. It is notably the site of tissue respiration.
Identifier: GO:0005739
Synonyms: mitochondria
Parent terms: is a intracellular membrane-bounded organelle; part of cytoplasm
Child terms with annotated genes: mitochondrial envelope (750); mitochondrial matrix (336); mitochondrial protein-containing complex (175)
Aspect: cellular component
Evidence codes: EXP inferred from experiment; IBA biological aspect of ancestor; IC inferred by curator; IDA direct assay; IEA electronic annotation; ISS sequence or structural similarity; RCA reviewed computational analysis; TAS traceable author statement

Genes annotated directly (148):
- ABAT (4-aminobutyrate aminotransferase): is active in, IBA | located in, IDA PMID:6658145; IEA
- ACO2 (aconitase 2): is active in, IBA | located in, IDA PMID:1334546; ISS; IEA
- ACSM1 (acyl-CoA synthetase medium chain family member 1): located in, IDA PMID:10561077; IDA PMID:11382754; ISS; IEA
- AGXT2 (alanine--glyoxylate aminotransferase 2): is active in, IEA; IBA | located in, IEA; ISS
- AMBRA1 (autophagy and beclin 1 regulator 1): colocalizes with, IEA | located in, IEA
- AMT (aminomethyltransferase): located in, TAS PMID:2002038; IDA PMID:2211640; IEA; ISS | is active in, IBA
- ARL2 (ADP ribosylation factor like GTPase 2): located in, TAS PMID:17452337; IEA
- ARL2BP (ADP ribosylation factor like GTPase 2 binding protein): located in, TAS PMID:17452337; IEA
- ATP5F1A (ATP synthase F1 subunit alpha): located in, IC PMID:1827992; IEA
- ATP5F1B (ATP synthase F1 subunit beta): located in, IC PMID:1827992
- ATP5F1C (ATP synthase F1 subunit gamma): located in, IC PMID:1827992; IEA
- ATP5F1D (ATP synthase F1 subunit delta): located in, IC PMID:17570365; IEA
- ATP5F1E (ATP synthase F1 subunit epsilon): located in, IC PMID:1827992; IEA
- ATP5IF1 (ATP synthase inhibitory factor subunit 1): is active in, IBA | located in, IDA PMID:7397110; IEA
- ATP5MC1 (ATP synthase membrane subunit c locus 1): located in, IC PMID:1827992
- ATP5MC2 (ATP synthase membrane subunit c locus 2): located in, IC PMID:1827992
- ATP5MC3 (ATP synthase membrane subunit c locus 3): located in, IC PMID:1827992
- ATP5ME (ATP synthase membrane subunit e): is active in, IBA | located in, IC PMID:1827992; IEA
- ATP5MF (ATP synthase membrane subunit f): located in, IC PMID:17570365; IEA
- ATP5MG (ATP synthase membrane subunit g): is active in, IBA | located in, IC PMID:17570365; IEA
- ATP5MJ (ATP synthase membrane subunit j): located in, IC PMID:17570365; IEA
- ATP5MK (ATP synthase membrane subunit k): located in, IC PMID:17570365
- ATP5PB (ATP synthase peripheral stalk-membrane subunit b): located in, IC; IEA
- ATP5PD (ATP synthase peripheral stalk subunit d): located in, IC PMID:17570365; IEA
- ATP5PF (ATP synthase peripheral stalk subunit F6): located in, IC PMID:1827992; IEA
- ATP5PO (ATP synthase peripheral stalk subunit OSCP): is active in, IBA | located in, IC PMID:17570365; IEA
- ATP8 (ATP synthase F0 subunit 8): located in, IC PMID:1827992
- CKB (creatine kinase B): is active in, IEA; ISS | located in, ISS; IEA
- COQ9 (coenzyme Q9): is active in, IEA | located in, IEA; ISS
- COX7A2L (cytochrome c oxidase subunit 7A2 like): is active in, ISS
- CYP11A1 (cytochrome P450 family 11 subfamily A member 1): located in, IDA PMID:16817851
- DAP3 (death associated protein 3): located in, EXP PMID:11279123; ISS; IEA
- DGAT2 (diacylglycerol O-acyltransferase 2): colocalizes with, ISS
- DMAC2L (distal membrane arm assembly component 2 like): located in, EXP PMID:12361715; IEA
- DNM1L (dynamin 1 like): is active in, IBA | located in, IDA (part of brain) PMID:11514614; ISS; IEA
- EIF2S1 (eukaryotic translation initiation factor 2 subunit alpha): is active in, ISS; IEA | located in, ISS; IEA
- ENDOG (endonuclease G): located in, IDA PMID:18187503; ISS; IEA
- FAHD2A (fumarylacetoacetate hydrolase domain containing 2A): located in, IEA | is active in, TAS PMID:38287013
- FASTKD3 (FAST kinase domains 3): located in, IEA; ISS; ISS PMID:20869947
- FASTKD4 (FASTK mitochondrial RNA regulator 4): located in, ISS PMID:20869947
- FDX1 (ferredoxin 1): is active in, IBA | located in, TAS PMID:12069587; TAS PMID:15110249; IEA
- FDXR (ferredoxin reductase): located in, TAS PMID:15110249; IEA; ISS | is active in, IBA
- FEM1A (fem-1 homolog A): is active in, ISS; IEA | located in, ISS; IEA
- GCAT (glycine C-acetyltransferase): is active in, IBA | located in, IDA PMID:3536927; EXP PMID:8307963; IEA
- GCSH (glycine cleavage system protein H): is active in, IBA | located in, IDA PMID:2211640; IDA PMID:2553401; IDA PMID:3080335; IEA
- GK (glycerol kinase): is active in, ISS; IBA
- GLYAT (glycine-N-acyltransferase): is active in, IBA | located in, IDA PMID:457678; IEA
- HOGA1 (4-hydroxy-2-oxoglutarate aldolase 1): is active in, IBA | located in, IDA PMID:21998747; IEA
- KGD4 (alpha-ketoglutarate dehydrogenase subunit 4): located in, EXP PMID:11279123; EXP PMID:22015679; IDA PMID:36854377; IEA
- LACTB (lactamase beta): is active in, IBA | located in, EXP PMID:11551941; ISS; IEA
- LIPE (lipase E, hormone sensitive type): located in, ISS PMID:15242332
- LIPT1 (lipoyltransferase 1): is active in, IBA; IEA | located in, IEA
- MECR (mitochondrial trans-2-enoyl-CoA reductase): located in, IEA; ISS PMID:12654921 | is active in, IBA
- MGARP (mitochondria localized glutamic acid rich protein): located in, IEA; ISS; ISS PMID:16565373
- MRPL10 (mitochondrial ribosomal protein L10): located in, EXP PMID:11279069; IEA
- MRPL11 (mitochondrial ribosomal protein L11): located in, EXP PMID:11279069; IEA
- MRPL13 (mitochondrial ribosomal protein L13): located in, EXP PMID:11279069; EXP PMID:16510155; IEA
- MRPL14 (mitochondrial ribosomal protein L14): is active in, IBA | located in, EXP PMID:11279069; IEA
- MRPL15 (mitochondrial ribosomal protein L15): located in, EXP PMID:11279069; IEA
- MRPL16 (mitochondrial ribosomal protein L16): located in, EXP PMID:11279069; IEA
- MRPL2 (mitochondrial ribosomal protein L2): located in, EXP PMID:11279069; IEA
- MRPL20 (mitochondrial ribosomal protein L20): located in, EXP PMID:11279069; IEA
- MRPL22 (mitochondrial ribosomal protein L22): located in, EXP PMID:11279069; IDA PMID:11551941; IEA
- MRPL27 (mitochondrial ribosomal protein L27): located in, EXP PMID:11279069; IEA
- MRPL3 (mitochondrial ribosomal protein L3): located in, EXP PMID:11279069; IEA
- MRPL30 (mitochondrial ribosomal protein L30): located in, EXP PMID:11279069; EXP PMID:11551941; IEA
- MRPL32 (mitochondrial ribosomal protein L32): located in, EXP PMID:11279069; IEA
- MRPL33 (mitochondrial ribosomal protein L33): is active in, IBA | located in, EXP PMID:11279069; IEA
- MRPL34 (mitochondrial ribosomal protein L34): located in, EXP PMID:11279069; IEA
- MRPL4 (mitochondrial ribosomal protein L4): located in, EXP PMID:11279069; IEA
- MRPL42 (mitochondrial ribosomal protein L42): located in, EXP PMID:11279123; IEA
- MRPL45 (mitochondrial ribosomal protein L45): is active in, IBA; ISS | located in, IEA; ISS
- MRPL54 (mitochondrial ribosomal protein L54): located in, EXP PMID:11551941; IEA
- MRPL9 (mitochondrial ribosomal protein L9): located in, EXP PMID:11279069; ISS; IEA
- MRPS10 (mitochondrial ribosomal protein S10): is active in, IBA | located in, EXP PMID:10938081; EXP PMID:24799711; IEA
- MRPS11 (mitochondrial ribosomal protein S11): located in, EXP PMID:11279123; EXP PMID:24799711; IEA
- MRPS12 (mitochondrial ribosomal protein S12): located in, EXP PMID:24799711; IEA
- MRPS14 (mitochondrial ribosomal protein S14): located in, EXP PMID:24799711; IEA
- MRPS16 (mitochondrial ribosomal protein S16): located in, EXP PMID:24799711; IEA
- MRPS17 (mitochondrial ribosomal protein S17): located in, EXP PMID:11279123; EXP PMID:24799711; IEA
- MRPS18A (mitochondrial ribosomal protein S18A): located in, EXP PMID:11279123; EXP PMID:11402041; EXP PMID:24799711; IEA
- MRPS18B (mitochondrial ribosomal protein S18B): located in, EXP PMID:11279123; EXP PMID:24799711; IEA
- MRPS18C (mitochondrial ribosomal protein S18C): located in, EXP PMID:11279123; EXP PMID:24799711; IEA
- MRPS2 (mitochondrial ribosomal protein S2): located in, EXP PMID:24799711; IEA
- MRPS21 (mitochondrial ribosomal protein S21): located in, EXP PMID:24799711; IEA
- MRPS22 (mitochondrial ribosomal protein S22): located in, EXP PMID:24799711; IEA
- MRPS23 (mitochondrial ribosomal protein S23): located in, EXP PMID:10938081; EXP PMID:24799711; IEA | is active in, IBA
- MRPS24 (mitochondrial ribosomal protein S24): located in, EXP PMID:24799711; IEA
- MRPS25 (mitochondrial ribosomal protein S25): located in, EXP PMID:24799711; IEA
- MRPS26 (mitochondrial ribosomal protein S26): located in, EXP PMID:24799711; IEA
- MRPS27 (mitochondrial ribosomal protein S27): located in, EXP PMID:11344316; IEA | is active in, IBA
- MRPS28 (mitochondrial ribosomal protein S28): located in, EXP PMID:24799711; IEA
- MRPS31 (mitochondrial ribosomal protein S31): located in, EXP PMID:24799711; IEA
- MRPS33 (mitochondrial ribosomal protein S33): is active in, IBA | located in, EXP PMID:24799711; IEA
- MRPS35 (mitochondrial ribosomal protein S35): located in, EXP PMID:11344316; EXP PMID:24799711; IEA
- MRPS5 (mitochondrial ribosomal protein S5): located in, EXP PMID:24799711; IEA
- MRPS6 (mitochondrial ribosomal protein S6): located in, EXP PMID:11279123; EXP PMID:11402041; EXP PMID:24799711; IEA
- MRPS7 (mitochondrial ribosomal protein S7): located in, EXP PMID:24799711; IEA
- MRPS9 (mitochondrial ribosomal protein S9): located in, EXP PMID:24799711; IEA
- MRRF (mitochondrial ribosome recycling factor): is active in, IBA; IEA; ISS | located in, IEA; ISS
- MTFMT (mitochondrial methionyl-tRNA formyltransferase): is active in, IBA | located in, IDA PMID:9614118; IEA
- MTIF2 (mitochondrial translational initiation factor 2): located in, IDA PMID:12095986; IEA | is active in, IBA
- MTIF3 (mitochondrial translational initiation factor 3): is active in, IBA | located in, IEA; ISS PMID:12095986
- MTRF1 (mitochondrial translation release factor 1): is active in, ISS; IBA | located in, ISS; IEA
- MTRF1L (mitochondrial translation release factor 1 like): is active in, IBA; ISS | located in, IEA; ISS
- NDUFA1 (NADH:ubiquinone oxidoreductase subunit A1): located in, IC PMID:18721790
- NDUFA10 (NADH:ubiquinone oxidoreductase subunit A10): located in, IC PMID:18721790
- NDUFA12 (NADH:ubiquinone oxidoreductase subunit A12): located in, IC PMID:18721790
- NDUFA13 (NADH:ubiquinone oxidoreductase subunit A13): located in, IDA PMID:11522775; IEA
- NDUFA2 (NADH:ubiquinone oxidoreductase subunit A2): located in, IC PMID:18721790; IEA
- NDUFA3 (NADH:ubiquinone oxidoreductase subunit A3): located in, IC PMID:18721790
- NDUFA5 (NADH:ubiquinone oxidoreductase subunit A5): located in, IC PMID:18721790
- NDUFA6 (NADH:ubiquinone oxidoreductase subunit A6): located in, IC PMID:18721790
- NDUFA7 (NADH:ubiquinone oxidoreductase subunit A7): located in, TAS PMID:12644575
- NDUFA8 (NADH:ubiquinone oxidoreductase subunit A8): located in, IC PMID:18721790; IEA; ISS
- NDUFA9 (NADH:ubiquinone oxidoreductase subunit A9): is active in, IBA; IEA | located in, IC PMID:18721790
- NDUFAB1 (NADH:ubiquinone oxidoreductase subunit AB1): is active in, IBA | located in, IC PMID:18721790; EXP PMID:1907568; IEA
- NDUFB1 (NADH:ubiquinone oxidoreductase subunit B1): located in, IC PMID:18721790; IEA
- NDUFB10 (NADH:ubiquinone oxidoreductase subunit B10): located in, IC PMID:18721790; IEA
- NDUFB11 (NADH:ubiquinone oxidoreductase subunit B11): located in, IC PMID:18721790; IEA
- NDUFB2 (NADH:ubiquinone oxidoreductase subunit B2): located in, IC PMID:18721790
- NDUFB3 (NADH:ubiquinone oxidoreductase subunit B3): located in, IC PMID:18721790; IEA
- NDUFB4 (NADH:ubiquinone oxidoreductase subunit B4): located in, IC PMID:18721790; IEA
- NDUFB5 (NADH:ubiquinone oxidoreductase subunit B5): located in, IC PMID:18721790; IEA
- NDUFB6 (NADH:ubiquinone oxidoreductase subunit B6): located in, IC PMID:18721790; IEA
- NDUFB7 (NADH:ubiquinone oxidoreductase subunit B7): located in, IC PMID:18721790; IEA
- NDUFB9 (NADH:ubiquinone oxidoreductase subunit B9): located in, IC PMID:18721790; IEA
- NDUFC1 (NADH:ubiquinone oxidoreductase subunit C1): located in, IC PMID:18721790; IEA
- NDUFC2 (NADH:ubiquinone oxidoreductase subunit C2): located in, IC PMID:18721790
- NDUFS4 (NADH:ubiquinone oxidoreductase subunit S4): is active in, IBA | located in, IC; IEA
- NDUFS5 (NADH:ubiquinone oxidoreductase subunit S5): located in, IC PMID:18721790; IEA
- NDUFS6 (NADH:ubiquinone oxidoreductase subunit S6): located in, IC PMID:18721790; IEA
- NDUFV3 (NADH:ubiquinone oxidoreductase subunit V3): located in, IC PMID:18721790; IEA
- OAT (ornithine aminotransferase): is active in, IBA; IEA | located in, IEA
- PDP1 (pyruvate dehydrogenase phosphatase catalytic subunit 1): is active in, IBA | located in, IDA PMID:4339797; TAS PMID:6288374; IEA
- PGS1 (phosphatidylglycerophosphate synthase 1): is active in, IEA; IBA | located in, IEA
- PRODH2 (proline dehydrogenase 2): is active in, IBA; IEA
- SARS2 (seryl-tRNA synthetase 2, mitochondrial): located in, IDA PMID:10764807; IEA | is active in, IBA
- SLC25A1 (solute carrier family 25 member 1): is active in, IBA | located in, IDA PMID:2549027
- SLC25A45 (solute carrier family 25 member 45): is active in, IBA; IEA | located in, IEA
- SPATA18 (spermatogenesis associated 18): is active in, IEA | located in, IEA; ISS
- TAX1BP1 (Tax1 binding protein 1): is active in, IEA | located in, ISS; IEA
- TSFM (Ts translation elongation factor, mitochondrial): is active in, IBA | located in, IDA PMID:2808417; IEA
- TUFM (Tu translation elongation factor, mitochondrial): located in, IDA PMID:2808417; IDA PMID:9332382; IEA; ISS | is active in, IBA
- TXNRD2 (thioredoxin reductase 2): located in, IDA PMID:10447675; IEA | is active in, IBA
- VDAC1 (voltage dependent anion channel 1): located in, IDA PMID:19688190; IEA; RCA PMID:19688190
- VDAC2 (voltage dependent anion channel 2): located in, IDA PMID:19688190; IEA; RCA PMID:19688190
- YRDC (yrdC N6-threonylcarbamoyltransferase domain containing): is active in, ISS; IBA; IEA | located in, ISS; IEA

Genes annotated directly: is active in, IBA | located in, ISS (7):
- ACADSB (acyl-CoA dehydrogenase short/branched chain)
- AK2 (adenylate kinase 2)
- ALDH2 (aldehyde dehydrogenase 2 family member)
- GOT2 (glutamic-oxaloacetic transaminase 2)
- MAOB (monoamine oxidase B)
- PC (pyruvate carboxylase)
- SOD1 (superoxide dismutase 1)

Genes annotated directly: is active in, IBA (151):
LOC615277, IVD, LDHAL6B, COQ4, COX8B, DBT, NME1, TMEM126B, SLC25A40, NDUFAF6, RARS2, MTG1, SURF1, RFK, A0A3Q1M4R3, A0A3Q1MZQ1, PDK1, PTGES2, MPV17, AKR1B10, PPA1, A0A3Q1M7H9, SHMT1, ARGLU1, GK5,
RAB11FIP5, A0A3Q1MBC6, ALAS1, PDE12, SECISBP2L, KYNU, GTPBP8, LOC785193, PCK1, GK2, CYP27B1, A0A3Q1LKB8, HSTN, MCCC1, ND6, HIGD1C, TAMM41, CYP1A1, TXNRD1, CYB5R3, KYAT3, AMACR, TOMM34, TRMT61B, A0A3Q1MMZ5,
A0A3Q1LTU9, CAT, ATPAF2, HDHD5, SLC25A33, A0A3Q1MCJ8, LDHC, A0A3Q1LM71, A0A3Q1MA59, NME2, PPTC7, DARS2, ECH1, SOD2, A0A3Q1MM96, FAM162A, MAOA, MPV17L2, RMDN2, COQ6, HADH, MSTO1, ECHS1, TRAFD1, F1MIR1,
LDHB, CLPB, COX7B, LOC511425, SLC25A53, COX7C, COXFA4, DTYMK, ACACA, A0A3Q1LS03, LOC101906743, CPT1B, A0A3Q1M6L2, ALDH1L1, TMEM143, PCCB, DCK, ALDH1B1, GFER, PDHX, RMDN3, MIX23, PNPO, F1MNQ4, FPGS,
NME4, UQCC6, LOC101902435, HAGH, LOC132345191, GPAT2, GTPBP10, F1MFW0, STATH, CYP27A1, COX3, CKMT2, ACAD10, SLC25A39, SPHKAP, ATPSCKMT, COX20, ALAS2, AFG1L, SNPH, NGRN, CHCHD7, PDPR, PTS, SLC25A38,
NIPSNAP3A, RMDN1, CYP1A2, COX8A, HIGD1A, C26H10orf88B, LOC101904447, FECH, YJEFN3, LOC101907436, LOC788501, CYP27C1, MTCH2, UQCRC2, LDHA, LOC783202, MT-CO3, A0A3Q1LY19, NIF3L1, RAB32, MPV17L, CYB5R1, COQ10B, TMEM65, DECR1,
GUF1

Genes annotated directly: is active in, IBA | located in, IEA; ISS (17):
PTCD3, SDHA, GLUD1, SLC25A48, LYRM4, GAT, COX6B1, FTMT, ETFRF1, TRMT10C, DLST, CHCHD6, COA6, SDHAF2, PISD, NDUFAF7, ARG2

Genes annotated directly: is active in, IBA | located in, ISS; IEA (58):
- MRPL18 (mitochondrial ribosomal protein L18)
- HMGCS2 (3-hydroxy-3-methylglutaryl-CoA synthase 2)
- ACAD8 (acyl-CoA dehydrogenase family member 8)
- DDAH2 (DDAH family member 2, ADMA-independent)
- GPX1 (glutathione peroxidase 1)
- ISCA1 (iron-sulfur cluster assembly 1)
- OGDH (oxoglutarate dehydrogenase)
- MDH2 (malate dehydrogenase 2)
- CMC2 (C-X9-C motif containing 2)
- HSDL2 (hydroxysteroid dehydrogenase like 2)
- ECSIT (ECSIT signaling integrator)
- FMC1 (formation of mitochondrial complex V assembly factor 1 homolog)
- IDH3G (isocitrate dehydrogenase (NAD(+)) 3 non-catalytic subunit gamma)
- ABHD11 (abhydrolase domain containing 11)
- TMEM223 (transmembrane protein 223)
- SLC25A41 (solute carrier family 25 member 41)
- PNKD (PNKD metallo-beta-lactamase domain containing)
- MMUT (methylmalonyl-CoA mutase)
- WARS2 (tryptophanyl tRNA synthetase 2, mitochondrial)
- BCKDK (branched chain keto acid dehydrogenase kinase)
- SLC25A29 (solute carrier family 25 member 29)
- HARS2 (histidyl-tRNA synthetase 2, mitochondrial)
- NLRP5 (NLR family pyrin domain containing 5)
- ACSF3 (acyl-CoA synthetase family member 3)
- HINT2 (histidine triad nucleotide binding protein 2)
